# galactosylceramide biosynthetic process

Organism: Canis lupus familiaris
Source: Gene Ontology annotations
Aspect: biological process
Evidence codes: IEA electronic annotation

The chemical reactions and pathways resulting in the formation of galactosylceramides, any composed of a ceramide backbone covalently linked to a galactose. The galactose can be sulfated or further elongated with one more monosaccharide often a sialic acid.

Genes annotated directly (3):
- B4GALT3 (beta-1,4-galactosyltransferase 3): involved in, IEA
- FA2H (fatty acid 2-hydroxylase): involved in, IEA
- UGT8 (UDP glycosyltransferase 8): involved in, IEA

Identifier: GO:0006682
Synonyms: gala-series glycosphingolipid biosynthesis; galactosylceramide anabolism; galactosylceramide biosynthesis; galactosylceramide formation; galactosylceramide synthesis
Parent terms: is a galactosylceramide metabolic process; is a glycosphingolipid biosynthetic process; is a galactolipid biosynthetic process; is a ceramide biosynthetic process
